# abnormal tarsal bone morphology

Organism: Mus musculus (genes given as human orthologs)
Source: Harmonizome dataset MPO Gene-Phenotype Associations
Set type: phenotype
Association: gene-phenotype associations from phenotyping studies of knockout mice
Measurement: association by various assays depending on phenotype

any structural anomaly of any of the eight bones of the instep of the paw/foot: tibiale, talus, calcaneus, navicular, 3 cuneiform, and cuboid bones (Mammalian Phenotype Ontology, MP_0005104)

Genes (31):
- BMPR1B (bone morphogenetic protein receptor type 1B)
- CCN3 (cellular communication network factor 3)
- CHST11 (carbohydrate sulfotransferase 11)
- CREB3L1 (cAMP responsive element binding protein 3 like 1)
- CYP51A1 (cytochrome P450 family 51 subfamily A member 1)
- FGFR1 (fibroblast growth factor receptor 1)
- FIGN (fidgetin, microtubule severing factor)
- FMN1 (formin 1)
- FOXC1 (forkhead box C1)
- GDF5 (growth differentiation factor 5)
- GDF6 (growth differentiation factor 6)
- GLCE (glucuronic acid epimerase)
- GLI3 (GLI family zinc finger 3)
- HOXA11 (homeobox A11)
- HOXA13 (homeobox A13)
- HOXD13 (homeobox D13)
- HS6ST1 (heparan sulfate 6-O-sulfotransferase 1)
- IFT88 (intraflagellar transport 88)
- JAG2 (jagged canonical Notch ligand 2)
- PITX1 (paired like homeodomain 1)
- PLAGL1 (PLAG1 like zinc finger 1)
- RAB23 (RAB23, member RAS oncogene family)
- SHH (sonic hedgehog signaling molecule)
- SMAD3 (SMAD family member 3)
- SOX11 (SRY-box transcription factor 11)
- SOX8 (SRY-box transcription factor 8)
- TBX3 (T-box transcription factor 3)
- TBX4 (T-box transcription factor 4)
- ZBTB16 (zinc finger and BTB domain containing 16)
- ZEB1 (zinc finger E-box binding homeobox 1)
- ZIC2 (Zic family zinc finger 2)

Link: http://www.informatics.jax.org/searches/Phat.cgi?id=MP:0005104
